# muscle cell cellular homeostasis (GO:0046716)

Organism: Drosophila melanogaster
Source: FlyEnrichr library GO Biological Process GeneRIF Predicted zscore
Set type: genes predicted for the term from their co-expression with genes already linked to it

Genes (82):
- Als2 (Amyotrophic lateral sclerosis 2)
- AP-1gamma (Adaptor Protein complex 1, gamma subunit)
- Ask1 (Apoptotic signal-regulating kinase 1)
- Atg2 (Autophagy-related 2)
- bel (belle)
- BicD (Bicaudal D)
- bin3 (bicoid-interacting protein 3)
- Blm (Bloom syndrome helicase)
- bru1 (bruno 1)
- Bruce (BIR repeat containing ubiquitin-conjugating enzyme)
- bsf (bicoid stability factor)
- btz (barentsz)
- Capr (Caprin)
- Cdc7 (Cdc7 kinase)
- Chd1 (Chromodomain-helicase-DNA-binding protein 1)
- Dcr-1 (Dicer-1)
- del (deadlock)
- E(bx) (Enhancer of bithorax)
- egl (egalitarian)
- ens (ensconsin)
- Fancm (Fanconi anemia group M helicase)
- fray (frayed)
- fs(1)M3 (female sterile (1) M3)
- fs(1)N (female sterile (1) Nasrat)
- Fs(2)Ket (Female sterile (2) Ketel)
- Girdin (girdin)
- Grip84 (Gamma-tubulin ring protein 84)
- Gyc76C (Guanylyl cyclase at 76C)
- JIL-1 (JIL-1 kinase)
- Khc (Kinesin heavy chain)
- Klp10A (Kinesin-like protein at 10A)
- larp (La related protein)
- Lk6 (Lk6 kinase)
- mask (multiple ankyrin repeats single KH domain)
- Mbs (Myosin binding subunit)
- mfrn (mitoferrin)
- mld (molting defective)
- msk (moleskin)
- msps (mini spindles)
- Naa15-16 (N(alpha)-acetyltransferase 15/16)
- Nedd4 (Nedd4)
- Nup358 (Nucleoporin 358kD)
- Nup98-96 (Nucleoporin 98-96kD)
- orb (oo18 RNA-binding protein)
- par-1 (par-1)
- Pdk1 (Phosphoinositide-dependent kinase 1)
- Pi3K68D (Phosphatidylinositol 3-kinase 68D)
- poe (purity of essence)
- pps (protein partner of snf)
- Ranbp21 (Ranbp21)
- raptor (raptor)
- Rbcn-3A (Rabconnectin-3A)
- RhoGEF2 (Rho guanine nucleotide exchange factor 2)
- rictor (rapamycin-insensitive companion of Tor)
- rin (rasputin)
- Rme-8 (Receptor mediated endocytosis 8)
- rno (rhinoceros)
- Rok (Rho kinase)
- Sec16 (Secretory 16)
- Sik3 (Salt-inducible kinase 3)
- skd (skuld)
- sktl (skittles)
- Slik (Sterile20-like kinase)
- slpr (slipper)
- srl (spargel)
- ssp2 (short spindle 2)
- stc (shuttle craft)
- stx (stuxnet)
- Su(dx) (Suppressor of deltex)
- sws (swiss cheese)
- tacc (transforming acidic coiled-coil protein)
- Tango1 (Transport and Golgi organization 1)
- tud (tudor)
- tws (twins)
- Uba1 (Ubiquitin activating enzyme 1)
- Ubr3 (Ubr3 ubiquitin ligase)
- Usp47 (Ubiquitin specific protease 47)
- Usp7 (Ubiquitin-specific protease 7)
- Wnk (Wnk kinase)
- woc (without children)
- wts (warts)
- yem (yemanuclein)
